Organism: Homo sapiens
Source: miEAA, NPInter mature

microRNAs (6):
hsa-miR-106a-3p, hsa-miR-141-3p, hsa-miR-152-3p, hsa-miR-200a-5p, hsa-miR-214-5p, hsa-miR-346

microRNA set: RP11-452L6.1
